microRNA set: tRNA wobble uridine modification (GO:0002098)
Species: Mus musculus
Database: miEAA, GO Annotations indirect mature

microRNAs (20):
mmu-miR-3962 mmu-miR-759 mmu-miR-7b-5p mmu-miR-804 mmu-miR-3090-3p mmu-miR-5135 mmu-miR-139-5p mmu-miR-532-5p mmu-miR-1938 mmu-miR-203-3p mmu-miR-299a-3p mmu-miR-350-3p mmu-miR-3089-5p mmu-miR-665-3p mmu-miR-149-5p mmu-miR-511-5p mmu-miR-1195 mmu-miR-1953 mmu-miR-339-5p mmu-miR-3082-5p
